Organism: Homo sapiens
Source: Harmonizome dataset ENCODE Transcription Factor Binding Site Profiles (part 4 of 4)
Set type: transcription factor binding site profile
Association: gene-transcription factor binding site profile associations by binding of transcription factor near transcription start site of gene in cell line
Measurement: transcription factor DNA-binding by ChIP-seq

Genes, continued:
SLC35E2B, SLC35E3, SLC35F2, SLC35F5, SLC35F6, SLC35G1, SLC35H1, SLC36A1, SLC36A4, SLC37A2, SLC37A3, SLC37A4, SLC38A1, SLC38A10, SLC38A12, SLC38A2, SLC38A6, SLC38A7, SLC38A9, SLC39A1, SLC39A10, SLC39A11, SLC39A13, SLC39A14, SLC39A3,
SLC39A6, SLC39A8, SLC39A9, SLC3A2, SLC41A1, SLC43A1, SLC43A2, SLC43A3, SLC44A1, SLC44A2, SLC45A3, SLC46A1, SLC46A3, SLC49A4, SLC4A1AP, SLC4A2, SLC50A1, SLC52A2, SLC5A3, SLC5A6, SLC60A2, SLC61A1, SLC66A1, SLC66A2, SLC67A1,
SLC67A1-AS, SLC67A2, SLC68A1, SLC6A6, SLC6A9, SLC71A1, SLC71A2, SLC75A1, SLC7A1, SLC7A11, SLC7A5, SLC7A5P1, SLC7A5P2, SLC7A6, SLC7A6OS, SLC8A3, SLC8B1, SLC9A1, SLC9A3-OT1, SLC9A5, SLC9A6, SLC9A7, SLC9A8, SLC9B1, SLC9B2,
SLC9D1, SLCO4A1, SLCO5A1, SLF1, SLF2, SLFN11, SLFN12, SLFN13, SLFN5, SLIRP, SLIRP-OT1, SLK, SLMAP, SLMO2-ATP5E, SLTM, SLU7, SLX4, SLX4IP, SLX9, SMAD2, SMAD3, SMAD4, SMAD5, SMAD5-AS1, SMAD7,
SMAP1, SMAP2, SMARCA2, SMARCA4, SMARCA5, SMARCAD1, SMARCAL1, SMARCB1, SMARCC1, SMARCC2, SMARCD1, SMARCD2, SMARCE1, SMC1A, SMC2, SMC3, SMC4, SMC5, SMC6, SMCHD1, SMCO4, SMCR8, SMDT1, SMG1, SMG5,
SMG6, SMG7, SMG7-AS1, SMG9, SMIM12, SMIM13, SMIM14, SMIM15, SMIM19, SMIM20, SMIM26, SMIM29, SMIM45, SMIM5, SMIM7, SMIM8, SMNDC1, SMPD1, SMPD2, SMPD3, SMPD4, SMTN, SMU1, SMUG1, SMURF1,
SMYD2, SMYD3, SMYD4, SMYD5, SNAI3, SNAP23, SNAP25, SNAP29, SNAP47, SNAPC1, SNAPC3, SNAPC4, SNAPC5, SNAPIN, SND1, SNF8, SNHG1, SNHG10, SNHG11, SNHG12, SNHG15, SNHG20, SNHG29, SNHG3, SNHG32,
SNHG4, SNHG5, SNHG6, SNHG7, SNHG8, SNHG9, SNIP1, SNN, SNORA13, SNORA14B, SNORA16A, SNORA17A, SNORA17B, SNORA21, SNORA24, SNORA26, SNORA37, SNORA38, SNORA3A, SNORA44, SNORA48, SNORA50C, SNORA57, SNORA6, SNORA61,
SNORA64, SNORA67, SNORA68, SNORA70, SNORA71D, SNORA71E, SNORA78, SNORA7A, SNORA7B, SNORA80B, SNORA84, SNORA9, SNORD101, SNORD104, SNORD105, SNORD110, SNORD12, SNORD12B, SNORD12C, SNORD139, SNORD15A, SNORD18A, SNORD1C, SNORD2, SNORD24,
SNORD25, SNORD26, SNORD27, SNORD28, SNORD35B, SNORD38A, SNORD38B, SNORD42A, SNORD42B, SNORD43, SNORD44, SNORD45A, SNORD45C, SNORD46, SNORD47, SNORD48, SNORD49A, SNORD49B, SNORD4A, SNORD50A, SNORD50B, SNORD54, SNORD55, SNORD58A, SNORD58B,
SNORD59A, SNORD60, SNORD61, SNORD65, SNORD68, SNORD72, SNORD74, SNORD75, SNORD76, SNORD77, SNORD78, SNORD79, SNORD80, SNORD81, SNORD83A, SNORD93, SNRK, SNRNP200, SNRNP25, SNRNP27, SNRNP35, SNRNP40, SNRNP48, SNRNP70, SNRPA,
SNRPA1, SNRPB, SNRPB2, SNRPC, SNRPD1, SNRPD2, SNRPD3, SNRPE, SNRPF, SNRPG, SNTB2, SNU13, SNUPN, SNW1, SNX1, SNX11, SNX13, SNX14, SNX15, SNX16, SNX17, SNX18, SNX19, SNX2, SNX20,
SNX22, SNX25, SNX27, SNX29, SNX3, SNX32, SNX33, SNX4, SNX5, SNX6, SNX8, SOAT1, SOCS1, SOCS2, SOCS3, SOCS4, SOCS5, SOCS7, SOD1, SOD2, SON, SORBS1, SORL1, SOS1, SOS2,
SOX12, SOX4, SOX9, SP100, SP110, SP140, SP140L, SP2, SP3, SP4, SPA17, SPACA5, SPACA9, SPAG1, SPAG16, SPAG4, SPAG5, SPAG5-AS1, SPAG7, SPAG8, SPAG9, SPART-AS1, SPAST, SPATA17, SPATA18,
SPATA2, SPATA20, SPATA24, SPATA2L, SPATA33, SPATA4, SPATC1L, SPATS2, SPC24, SPC25, SPCS1, SPCS2, SPCS3, SPDL1, SPDYA, SPECC1L, SPEF1, SPEN, SPEN-AS1, SPG11, SPG21, SPG7, SPHK1, SPHK2, SPI1,
SPIB, SPICE1, SPIDR, SPIN2B, SPIN3, SPIN4, SPINDOC, SPINT1, SPIRE2, SPN, SPNS1, SPOP, SPOPL, SPOUT1, SPPL2A, SPPL2B, SPPL3, SPRED1, SPRED2, SPRING1, SPRTN, SPRY1, SPRY2, SPRY4, SPRYD3,
SPRYD4, SPRYD7, SPSB2, SPSB3, SPTAN1, SPTBN4, SPTLC1, SPTLC2, SPTSSA, SPTY2D1, SQLE, SQOR, SRA1, SRBD1, SRCAP, SRCIN1, SRD5A1, SREBF1, SREBF2, SREK1, SREK1IP1, SRF, SRFBP1, SRGN, SRM,
SRP14, SRP19, SRP54, SRP68, SRP72, SRP9, SRPK1, SRPK2, SRPRA, SRR, SRRD, SRRM1, SRRM2, SRRM3, SRRT, SRSF1, SRSF10, SRSF11, SRSF2, SRSF3, SRSF4, SRSF5, SRSF6, SRSF7, SRSF8,
SRSF9, SS18, SS18L1, SS18L2, SSB, SSBP1, SSBP2, SSBP3, SSBP4, SSH1, SSH2, SSNA1, SSR1, SSR2, SSR3, SSR4, SSRP1, SSTR2, SSU72, SSX2IP, ST13, ST20, ST20-AS1, ST20-MTHFS, ST3GAL1,
ST3GAL2, ST3GAL3, ST3GAL5, ST3GAL6, ST6GAL1, ST6GALNAC4, ST6GALNAC6, ST7, ST7-AS1, ST7-OT4, ST7L, ST8SIA4, STAG1, STAG2, STAG3L2, STAG3L4, STAM, STAM2, STAMBP, STAMBPL1, STARD10, STARD13, STARD3, STARD3NL, STARD4,
STARD5, STARD7, STARD9, STAT1, STAT2, STAT3, STAT5A, STAT5B, STAT6, STAU1, STAU2, STEAP1, STEAP2, STEAP3, STEEP1, STIL, STIM1, STIM2, STIMATE, STIMATE-MUSTN1, STIP1, STK10, STK11, STK11IP, STK16,
STK17A, STK17B, STK24, STK25, STK26, STK3, STK33, STK35, STK36, STK38, STK38L, STK4, STK40, STKLD1, STMN1, STMN3, STMP1, STN1, STOM, STOML1, STOML2, STOX1, STPG1, STPG2, STRA13,
STRADA, STRADB, STRAP, STRIP1, STRIP2, STRN, STRN3, STT3A, STT3B, STUB1, STX10, STX11, STX12, STX16, STX16-NPEPL1, STX18, STX2, STX4, STX5, STX6, STX7, STX8, STXBP2, STXBP3, STXBP4,
STXBP5, STYK1, STYX, STYXL1, SUB1, SUCLA2, SUCLG1, SUCLG2, SUCO, SUDS3, SUFU, SUGCT, SUGP1, SUGP2, SUGT1, SUGT1P3, SUMF1, SUMF2, SUMO1, SUMO2, SUMO3, SUN1, SUN2, SUOX, SUPT16H,
SUPT4H1, SUPT5H, SUPT6H, SUPT7L, SUPV3L1, SURF1, SURF2, SURF4, SURF6, SUSD3, SUSD6, SUV39H1, SUV39H2, SUZ12, SUZ12P1, SVBP, SVIL, SVIP, SWAP70, SWI5, SWSAP1, SWT1, SYAP1, SYCE2, SYF2,
SYK, SYMPK, SYN1, SYNCRIP, SYNE2, SYNGAP1, SYNGR2, SYNGR3, SYNGR4, SYNJ1, SYNRG, SYP, SYPL1, SYS1, SYS1-DBNDD2, SYT11, SYT5, SYTL1, SYTL3, SYVN1, SZRD1, SZT2, TAB1, TAB2, TAB3,
TACC3, TACO1, TACR1, TADA1, TADA2A, TADA2B, TADA3, TAF1, TAF10, TAF11, TAF12, TAF13, TAF15, TAF1A, TAF1B, TAF1C, TAF1D, TAF2, TAF3, TAF4B, TAF5, TAF5L, TAF6, TAF6L, TAF7,
TAF8, TAF9, TAFAZZIN, TAGAP, TAGLN2, TALDO1, TAMM41, TANGO2, TANGO6, TAOK1, TAOK2, TAOK3, TAPBPL, TAPT1, TARBP1, TARBP2, TARDBP, TARS1, TARS2, TASOR, TASOR2, TASP1, TATDN1, TATDN2, TATDN3,
TAX1BP1, TAX1BP3, TBC1D1, TBC1D10A, TBC1D10B, TBC1D10C, TBC1D12, TBC1D13, TBC1D14, TBC1D15, TBC1D16, TBC1D17, TBC1D19, TBC1D2, TBC1D20, TBC1D22A, TBC1D22B, TBC1D23, TBC1D24, TBC1D25, TBC1D2B, TBC1D30, TBC1D31, TBC1D32, TBC1D4,
TBC1D5, TBC1D7, TBC1D8, TBC1D9B, TBCA, TBCB, TBCC, TBCCD1, TBCD, TBCE, TBCEL, TBCK, TBK1, TBKBP1, TBL1X, TBL1XR1, TBL2, TBL3, TBP, TBPL1, TBX21, TBX6, TBXAS1, TCAF1, TCAIM,
TCEA1, TCEAL1, TCEANC, TCEANC2, TCERG1, TCF12, TCF25, TCF7, TCHP, TCIRG1, TCN2, TCOF1, TCP1, TCP11L1, TCP11L2, TCTA, TCTN1, TCTN2, TCTN3, TDG, TDP1, TDP2, TDRD3, TDRD7, TDRKH,
TEC, TECPR1, TECPR2, TECR, TEDC1, TEDC2, TEFM, TELO2, TEN1, TEN1-CDK3, TENT2, TENT4A, TENT4B, TENT5A, TENT5C, TEP1, TEPSIN, TERF1, TERF2, TERF2IP, TERT, TES, TESC, TESK1, TESK2,
TESPA1, TET2, TEX10, TEX14, TEX2, TEX22, TEX261, TEX264, TEX30, TEX9, TFAM, TFAP4, TFB1M, TFB2M, TFCP2, TFDP1, TFE3, TFEB, TFG, TFIP11, TFPT, TFRC, TGDS, TGFB1, TGFB3,
TGFBR1, TGFBRAP1, TGIF2, TGIF2-RAB5IF, TGOLN2, TGS1, THADA, THAP1, THAP10, THAP11, THAP12, THAP2, THAP3, THAP4, THAP5, THAP6, THAP7, THAP7-AS1, THAP8, THAP9, THBS1, THBS3, THEM4, THEM6, THEMIS2,
THG1L, THNSL1, THOC1, THOC3, THOC5, THOC6, THOC7, THOP1, THRAP3, THSD1P1, THUMPD1, THUMPD3, THYN1, TIA1, TIAL1, TIAM1, TICAM1, TICAM2, TICRR, TIFA, TIGAR, TIGD1, TIGD2, TIGD3, TIGD4,
TIGD5, TIGD6, TIGD7, TIMCC, TIMELESS, TIMM10, TIMM10B, TIMM13, TIMM17A, TIMM17B, TIMM21, TIMM22, TIMM29, TIMM44, TIMM50, TIMM8A, TIMM8B, TIMM9, TIMMDC1, TINF2, TIPARP, TIPARP-AS1, TIPE1, TIPIN, TIPRL,
TIRAP, TJAP1, TK1, TK2, TKFC, TKT, TLCD1, TLCD3A, TLE3, TLE4, TLE6, TLN1, TLNRD1, TLR5, TLR6, TLR7, TM2D1, TM2D2, TM7SF2, TM7SF3, TM9SF1, TM9SF2, TM9SF3, TM9SF4, TMA16,
TMA7, TMBIM1, TMBIM4, TMBIM6, TMC6, TMC8, TMCC1, TMCC2, TMCO1, TMCO4, TMCO6, TMED10, TMED2, TMED3, TMED4, TMED5, TMED7, TMED7-TICAM2, TMED8, TMED9, TMEM101, TMEM102, TMEM106A, TMEM106C, TMEM107,
TMEM109, TMEM11, TMEM114, TMEM115, TMEM116, TMEM117, TMEM120A, TMEM120B, TMEM123, TMEM126A, TMEM126B, TMEM127, TMEM128, TMEM129, TMEM131, TMEM131L, TMEM134, TMEM135, TMEM138, TMEM140, TMEM141, TMEM143, TMEM147, TMEM14A, TMEM14B,
TMEM14C, TMEM150A, TMEM154, TMEM160, TMEM161A, TMEM161B, TMEM165, TMEM167A, TMEM167B, TMEM168, TMEM169, TMEM170A, TMEM170B, TMEM175, TMEM177, TMEM179B, TMEM18, TMEM183A, TMEM183BP, TMEM184C, TMEM185B, TMEM186, TMEM187, TMEM191A, TMEM192,
TMEM198, TMEM198B, TMEM201, TMEM203, TMEM205, TMEM208, TMEM209, TMEM214, TMEM216, TMEM217, TMEM219, TMEM222, TMEM223, TMEM230, TMEM231, TMEM232, TMEM234, TMEM237, TMEM238, TMEM242, TMEM243, TMEM245, TMEM248, TMEM25, TMEM250,
TMEM255A, TMEM256, TMEM256-PLSCR3, TMEM258, TMEM259, TMEM260, TMEM263, TMEM267, TMEM268, TMEM277P, TMEM33, TMEM35B, TMEM38A, TMEM38B, TMEM39A, TMEM39B, TMEM41A, TMEM41B, TMEM42, TMEM43, TMEM50A, TMEM50B, TMEM52, TMEM53, TMEM59,
TMEM60, TMEM62, TMEM63A, TMEM63B, TMEM63C, TMEM64, TMEM65, TMEM67, TMEM68, TMEM69, TMEM70, TMEM72-AS1, TMEM79, TMEM80, TMEM87A, TMEM87B, TMEM8B, TMEM9, TMEM91, TMEM94, TMEM97, TMEM9B, TMF1, TMLHE, TMOD1,
TMOD3, TMPO, TMPPE, TMPRSS9, TMSB10, TMSB4X, TMTC2, TMTC3, TMTC4, TMUB1, TMUB2, TMX1, TMX2, TMX2-CTNND1, TMX3, TMX4, TNFAIP1, TNFAIP3, TNFAIP8, TNFRSF10A, TNFRSF10A-DT, TNFRSF10B, TNFRSF10D, TNFRSF11A, TNFRSF11B,
TNFRSF12A, TNFRSF13B, TNFRSF13C, TNFRSF14, TNFRSF17, TNFRSF18, TNFRSF1A, TNFRSF1B, TNFRSF4, TNFRSF8, TNFSF13B, TNFSF9, TNIK, TNIP1, TNIP2, TNK2, TNKS, TNKS2, TNNC1, TNPO1, TNPO2, TNPO3, TNRC6A, TNRC6B, TNS2,
TOB1, TOB2, TOE1, TOGARAM1, TOLLIP, TOM1, TOM1L2, TOMM20, TOMM22, TOMM34, TOMM40, TOMM40L, TOMM5, TOMM6, TOMM7, TOMM70, TONSL, TOP1, TOP2A, TOP2B, TOP3A, TOP3B, TOP6BL, TOPBP1, TOPORS,
TOR1A, TOR1AIP1, TOR1AIP2, TOR1B, TOR2A, TOR3A, TOR4A, TOX2, TOX4, TP53, TP53BP1, TP53BP2, TP53I13, TP53I3, TP53INP1, TP53INP2, TP53RK, TP53TG1, TP63, TP73, TPCN1, TPD52, TPD52L2, TPGS1, TPGS2,
TPH2, TPI1, TPI1P2, TPK1, TPMT, TPP1, TPP2, TPR, TPRA1, TPRG1L, TPRKB, TPRN, TPST1, TPST2, TPT1, TPX2, TRA2A, TRA2B, TRADD, TRAF1, TRAF2, TRAF3, TRAF3IP2, TRAF3IP2-AS1, TRAF4,
TRAF5, TRAF6, TRAF7, TRAFD1, TRAIP, TRAK2, TRAM1, TRAM2, TRAP1, TRAPPC1, TRAPPC10, TRAPPC11, TRAPPC12, TRAPPC13, TRAPPC14, TRAPPC2, TRAPPC2B, TRAPPC2L, TRAPPC3, TRAPPC4, TRAPPC5, TRAPPC6A, TRAPPC6B, TRAPPC8, TRAPPC9,
TRDMT1, TRERF1, TREX1, TRIAP1, TRIB1, TRIB2, TRIB3, TRIM11, TRIM13, TRIM14, TRIM16, TRIM21, TRIM22, TRIM23, TRIM24, TRIM25, TRIM32, TRIM33, TRIM35, TRIM37, TRIM4, TRIM44, TRIM45, TRIM46, TRIM47,
TRIM5, TRIM56, TRIM59, TRIM62, TRIM8, TRIO, TRIP10, TRIP11, TRIP12, TRIP13, TRIP4, TRIP6, TRIR, TRIT1, TRMO, TRMT1, TRMT10A, TRMT10B, TRMT10C, TRMT11, TRMT112, TRMT13, TRMT1L, TRMT2A, TRMT2B,
TRMT44, TRMT5, TRMT6, TRMT61A, TRMT61B, TRMU, TRNAU1AP, TRNT1, TROAP, TRPC4AP, TRPM7, TRPT1, TRPV3, TRRAP, TRUB1, TRUB2, TSACC, TSC1, TSC2, TSC22D1, TSC22D2, TSC22D4, TSEN15, TSEN2, TSEN34,
TSEN54, TSFM, TSG101, TSGA10, TSHZ1, TSHZ2, TSLIG1, TSLIG2, TSLIG3A, TSLIG3B, TSLIG3C, TSN, TSNARE1, TSNAX, TSNAX-DISC1, TSNAXIP1, TSPAN12, TSPAN14, TSPAN19, TSPAN3, TSPAN31, TSPAN33, TSPAN4, TSPO, TSPYL1,
TSPYL2, TSPYL4, TSR1, TSR2, TSR3, TSSC4, TSSK6, TST, TSTD1, TSTD2, TTBK2, TTC1, TTC12, TTC13, TTC14, TTC16, TTC17, TTC19, TTC21A, TTC21B, TTC23, TTC23L, TTC27, TTC28-AS1, TTC29,
TTC3, TTC31, TTC32, TTC33, TTC38, TTC4, TTC41P, TTC5, TTC7A, TTC8, TTC9, TTC9C, TTF1, TTF2, TTI1, TTI2, TTK, TTLL1, TTLL11, TTLL12, TTLL4, TTLL5, TTPAL, TTYH2, TTYH3,
TUBA1A, TUBA1B, TUBA1C, TUBA4A, TUBA4B, TUBB4B, TUBB6, TUBD1, TUBE1, TUBG1, TUBGCP3, TUBGCP4, TUBGCP5, TUBGCP6, TUFM, TUG1, TULP2, TULP3, TUSC2, TUT1, TUT4, TUT7, TVP23B, TWF1, TWF2,
TWNK, TWSG1, TXLNA, TXLNG, TXN, TXN2, TXNDC11, TXNDC12, TXNDC15, TXNDC16, TXNDC17, TXNDC5, TXNDC9, TXNIP, TXNL1, TXNL4A, TXNL4B, TXNRD2, TYK2, TYMP, TYMS, TYMSOS, TYSND1, TYW1, TYW1B,
TYW2, TYW3, TYW5, U2AF1, U2AF1L4, U2AF2, U2SURP, UAP1, UAP1L1, UBA1, UBA2, UBA52, UBA6, UBAC1, UBAC2, UBAC2-AS1, UBALD1, UBALD2, UBAP1, UBAP2, UBAP2L, UBB, UBC, UBE2A, UBE2B,
UBE2C, UBE2D1, UBE2D2, UBE2D3, UBE2D4, UBE2E1, UBE2E2, UBE2E3, UBE2F, UBE2F-SCLY, UBE2G1, UBE2G2, UBE2H, UBE2I, UBE2J1, UBE2J2, UBE2K, UBE2L3, UBE2L6, UBE2N, UBE2O, UBE2Q1, UBE2Q2, UBE2R2, UBE2S,
UBE2T, UBE2V2, UBE2W, UBE2Z, UBE3A, UBE3B, UBE3C, UBE3D, UBE4A, UBE4B, UBFD1, UBIAD1, UBL3, UBL4A, UBL5, UBL7, UBLCP1, UBN1, UBN2, UBOX5, UBP1, UBQLN1, UBQLN4, UBR1, UBR2,
UBR3, UBR4, UBR5, UBR7, UBTD1, UBTD2, UBTF, UBXN1, UBXN2A, UBXN2B, UBXN4, UBXN6, UBXN7, UBXN8, UCHL3, UCHL5, UCK1, UCK2, UCKL1, UCP2, UEVLD, UFC1, UFD1, UFL1, UFM1,
UFSP1, UFSP2, UGCG, UGDH, UGGT1, UGGT2, UGP2, UHMK1, UHRF1, UHRF2, UIMC1, ULK1, ULK3, ULK4, UMODL1, UMPS, UNC119, UNC119B, UNC13D, UNC45A, UNC50, UNC79, UNC93B1, UNG, UNK,
UNKL, UPB1, UPF1, UPF2, UPF3B, UPP1, UPRT, UQCC1, UQCC2, UQCC3, UQCC5, UQCC6, UQCR10, UQCR11, UQCRB, UQCRC1, UQCRC2, UQCRH, UQCRQ, URB1, URB1-DT, URB2, URGCP, URGCP-MRPS24, URM1,
UROD, UROS, USB1, USE1, USF1, USF2, USF3, USO1, USP1, USP10, USP11, USP12, USP13, USP14, USP15, USP16, USP18, USP19, USP2, USP20, USP21, USP22, USP24, USP25, USP28,
USP3, USP30, USP31, USP32, USP33, USP34, USP35, USP36, USP37, USP38, USP39, USP4, USP42, USP45, USP46, USP47, USP48, USP49, USP5, USP51, USP6NL, USP7, USP8, USP9X, USPL1,
UST, UTP11, UTP14A, UTP15, UTP18, UTP20, UTP23, UTP25, UTP3, UTP4, UTP6, UTS2B, UVRAG, UVSSA, UXS1, UXT, VAC14, VAMP1, VAMP2, VAMP3, VAMP4, VAMP8, VAPA, VAPB, VASH1,
VASH2, VASP, VAT1, VAV1, VAV2, VBP1, VCF1, VCL, VCP, VCPIP1, VCPKMT, VDAC1, VDAC2, VDAC3, VEGFA, VEGFB, VEZF1, VEZT, VGF, VHL, VILL, VIM, VIPAS39, VIRMA, VKORC1,
VKORC1L1, VMA12, VMA21, VMA22, VMAC, VMP1, VOPP1, VPS11, VPS13A, VPS13B, VPS13C, VPS13D, VPS16, VPS18, VPS25, VPS26A, VPS26B, VPS26C, VPS28, VPS29, VPS33A, VPS33B, VPS35, VPS35L, VPS36,
VPS37A, VPS37B, VPS37C, VPS37D, VPS39, VPS41, VPS45, VPS4A, VPS4B, VPS50, VPS53, VPS54, VPS72, VPS8, VPS9D1, VRK1, VRK2, VRK3, VSIR, VSTM2L, VTA1, VTI1A, VTI1B, VTRNA1-1, VWA3B,
VWA8, VWCE, WAC, WAPL, WARS1, WARS2, WASF1, WASF2, WASH2P, WASHC2A, WASHC2C, WASHC3, WASHC4, WASHC5, WASL, WBP1, WBP11, WBP1L, WBP2, WBP4, WDCP, WDFY1, WDFY2, WDFY4, WDHD1,
WDPCP, WDR1, WDR11, WDR12, WDR13, WDR18, WDR19, WDR20, WDR24, WDR25, WDR26, WDR27, WDR3, WDR31, WDR33, WDR35, WDR36, WDR37, WDR38, WDR4, WDR41, WDR43, WDR44, WDR45, WDR45B,
WDR47, WDR48, WDR5, WDR53, WDR54, WDR55, WDR59, WDR5B, WDR6, WDR62, WDR7, WDR70, WDR73, WDR74, WDR75, WDR76, WDR77, WDR81, WDR82, WDR83, WDR83OS, WDR87, WDR89, WDR90, WDR91,
WDR93, WDSUB1, WDTC1, WEE1, WFDC3, WFS1, WHAMM, WHRN, WIPF1, WIPF2, WIPI1, WIPI2, WNK1, WNT10A, WNT2B, WRAP53, WRAP73, WRN, WRNIP1, WSB1, WSB2, WTAP, WWOX, WWP2, WWTR1-AS1,
XAB2, XBP1, XIST, XKR4, XKR6, XKR7, XKR8, XKR9, XPA, XPC, XPNPEP1, XPNPEP3, XPO1, XPO4, XPO5, XPO6, XPO7, XPOT, XPR1, XRCC1, XRCC2, XRCC3, XRCC4, XRCC5, XRCC6,
XRN1, XRN2, XRRA1, XTBD1, XXYLT1, XYLB, XYLT2, YAE1, YAF2, YARS1, YARS2, YBEY, YBX1, YBX2, YBX3, YDJC, YEATS2, YEATS4, YES1, YIF1A, YIF1B, YIPF1, YIPF2, YIPF3, YIPF4,
YIPF5, YIPF6, YJU2, YKT6, YLPM1, YME1L1, YOD1, YPEL2, YPEL3, YPEL5, YRDC, YTHDC1, YTHDC2, YTHDF1, YTHDF2, YTHDF3, YWHAB, YWHAE, YWHAG, YWHAH, YWHAH-AS1, YWHAQ, YWHAZ, YY1, YY1AP1,
ZBBX, ZBED11, ZBED4, ZBED5, ZBED6, ZBED8, ZBED8L, ZBP1, ZBTB1, ZBTB10, ZBTB11, ZBTB14, ZBTB17, ZBTB2, ZBTB20, ZBTB21, ZBTB24, ZBTB25, ZBTB26, ZBTB3, ZBTB32, ZBTB35, ZBTB37, ZBTB39, ZBTB4,
ZBTB40, ZBTB41, ZBTB42, ZBTB43, ZBTB44, ZBTB47, ZBTB48, ZBTB49, ZBTB5, ZBTB6, ZBTB7A, ZBTB7B, ZC2HC1A, ZC2HC1C, ZC3H10, ZC3H11A, ZC3H12A, ZC3H12C, ZC3H12D, ZC3H13, ZC3H14, ZC3H15, ZC3H18, ZC3H3, ZC3H4,
ZC3H6, ZC3H7A, ZC3H7B, ZC3H8, ZC3HAV1, ZC3HAV1L, ZC3HC1, ZCCHC10, ZCCHC17, ZCCHC18, ZCCHC2, ZCCHC3, ZCCHC4, ZCCHC7, ZCCHC8, ZCCHC9, ZCRB1, ZCWPW1, ZDHHC12, ZDHHC13, ZDHHC14, ZDHHC16, ZDHHC17, ZDHHC18, ZDHHC20,
ZDHHC21, ZDHHC24, ZDHHC3, ZDHHC4, ZDHHC5, ZDHHC6, ZDHHC7, ZDHHC8, ZDHHC9, ZEB1, ZEB1-AS1, ZER1, ZFAND1, ZFAND2A, ZFAND2B, ZFAND3, ZFAND4, ZFAND5, ZFAND6, ZFAS1, ZFAT, ZFC3H1, ZFHX2, ZFP1, ZFP14,
ZFP3, ZFP30, ZFP36, ZFP36L1, ZFP36L2, ZFP41, ZFP64, ZFP91, ZFP91-CNTF, ZFPL1, ZFPM1, ZFR, ZFTRAF1, ZFX, ZFYVE1, ZFYVE16, ZFYVE19, ZFYVE21, ZFYVE26, ZFYVE27, ZFYVE28, ZGPAT, ZGRF1, ZHX1, ZHX1-C8orf76,
ZHX2, ZIK1, ZKSCAN1, ZKSCAN2, ZKSCAN3, ZKSCAN4, ZKSCAN5, ZKSCAN8, ZMAT2, ZMAT3, ZMAT5, ZMIZ1, ZMIZ2, ZMPSTE24, ZMYM2, ZMYM3, ZMYM4, ZMYM5, ZMYM6, ZMYND11, ZMYND12, ZMYND19, ZMYND8, ZNF100, ZNF101,
ZNF107, ZNF12, ZNF121, ZNF132, ZNF133, ZNF136, ZNF138, ZNF14, ZNF141, ZNF142, ZNF143, ZNF146, ZNF148, ZNF155, ZNF160, ZNF165, ZNF169, ZNF17, ZNF174, ZNF175, ZNF18, ZNF180, ZNF181, ZNF182, ZNF184,
ZNF189, ZNF195, ZNF197, ZNF2, ZNF20, ZNF200, ZNF202, ZNF207, ZNF211, ZNF212, ZNF213, ZNF219, ZNF22, ZNF22-AS1, ZNF223, ZNF224, ZNF225, ZNF226, ZNF227, ZNF23, ZNF230, ZNF234, ZNF235, ZNF236, ZNF24,
ZNF248, ZNF25, ZNF251, ZNF253, ZNF254, ZNF256, ZNF260, ZNF263, ZNF264, ZNF266, ZNF267, ZNF271P, ZNF273, ZNF274, ZNF276, ZNF277, ZNF28, ZNF280C, ZNF282, ZNF284, ZNF286A, ZNF287, ZNF292, ZNF296, ZNF3,
ZNF30, ZNF302, ZNF304, ZNF317, ZNF318, ZNF319, ZNF321P, ZNF322, ZNF324, ZNF324B, ZNF326, ZNF331, ZNF333, ZNF335, ZNF337, ZNF33A, ZNF33B, ZNF341, ZNF343, ZNF345, ZNF346, ZNF347, ZNF35, ZNF350, ZNF354A,
ZNF354B, ZNF362, ZNF367, ZNF37A, ZNF37BP, ZNF382, ZNF384, ZNF394, ZNF395, ZNF396, ZNF397, ZNF398, ZNF408, ZNF41, ZNF410, ZNF414, ZNF416, ZNF417, ZNF419, ZNF420, ZNF425, ZNF430, ZNF431, ZNF432, ZNF436,
ZNF436-AS1, ZNF438, ZNF44, ZNF440, ZNF441, ZNF442, ZNF443, ZNF444, ZNF445, ZNF446, ZNF449, ZNF45, ZNF451, ZNF460, ZNF461, ZNF462, ZNF468, ZNF473, ZNF48, ZNF480, ZNF484, ZNF485, ZNF487, ZNF490, ZNF491,
ZNF496, ZNF497, ZNF500, ZNF501, ZNF503, ZNF503-AS2, ZNF507, ZNF510, ZNF512, ZNF512B, ZNF513, ZNF516, ZNF518A, ZNF518B, ZNF519, ZNF524, ZNF525, ZNF526, ZNF527, ZNF529, ZNF530, ZNF543, ZNF544, ZNF546, ZNF547,
ZNF548, ZNF551, ZNF552, ZNF554, ZNF557, ZNF561, ZNF562, ZNF563, ZNF564, ZNF565, ZNF566, ZNF567, ZNF568, ZNF569, ZNF57, ZNF570, ZNF571, ZNF572, ZNF573, ZNF574, ZNF575, ZNF576, ZNF579, ZNF580, ZNF581,
ZNF583, ZNF584, ZNF585A, ZNF585B, ZNF586, ZNF587, ZNF589, ZNF592, ZNF593, ZNF594, ZNF595, ZNF596, ZNF597, ZNF598, ZNF599, ZNF600, ZNF606, ZNF611, ZNF614, ZNF616, ZNF621, ZNF622, ZNF623, ZNF624, ZNF625,
ZNF625-ZNF20, ZNF627, ZNF628, ZNF638, ZNF639, ZNF644, ZNF646, ZNF649, ZNF653, ZNF655, ZNF660, ZNF664, ZNF664-FAM101A, ZNF668, ZNF669, ZNF670, ZNF670-ZNF695, ZNF671, ZNF674, ZNF675, ZNF678, ZNF680, ZNF682, ZNF684, ZNF687, ZNF688,
ZNF689, ZNF691, ZNF696, ZNF70, ZNF700, ZNF701, ZNF706, ZNF707, ZNF708, ZNF709, ZNF710, ZNF714, ZNF718, ZNF721, ZNF724, ZNF726, ZNF736, ZNF738, ZNF74, ZNF740, ZNF746, ZNF747, ZNF749, ZNF75A, ZNF75D,
ZNF76, ZNF761, ZNF763, ZNF764, ZNF765, ZNF766, ZNF767P, ZNF768, ZNF77, ZNF770, ZNF771, ZNF774, ZNF775, ZNF776, ZNF777, ZNF778, ZNF780A, ZNF780B, ZNF782, ZNF783, ZNF784, ZNF785, ZNF786, ZNF787, ZNF789,
ZNF79, ZNF790, ZNF791, ZNF792, ZNF799, ZNF8, ZNF800, ZNF805, ZNF808, ZNF81, ZNF813, ZNF814, ZNF815P, ZNF816, ZNF816-ZNF321P, ZNF821, ZNF823, ZNF826P, ZNF827, ZNF829, ZNF83, ZNF830, ZNF836, ZNF837, ZNF839,
ZNF845, ZNF85, ZNF850, ZNF862, ZNF875, ZNF878, ZNF880, ZNF890P, ZNF91, ZNF92, ZNF93, ZNFX1, ZNG1C, ZNG1E, ZNHIT1, ZNHIT2, ZNHIT3, ZNHIT6, ZNRD2, ZNRF2, ZPR1, ZRANB2, ZRANB3, ZRSR2, ZSCAN12,
ZSCAN16, ZSCAN2, ZSCAN21, ZSCAN22, ZSCAN25, ZSCAN26, ZSCAN29, ZSCAN30, ZSCAN32, ZSCAN9, ZSWIM1, ZSWIM3, ZSWIM4, ZSWIM6, ZSWIM7, ZSWIM8, ZUP1, ZW10, ZWILCH, ZWINT, ZXDC, ZYG11A, ZYX, ZZEF1, ZZZ3

Gene set: SIN3A_GM12878_hg19_1
